# Childhood sunburn occasions 1737

Organism: Homo sapiens
Source: Enrichr library UK Biobank GWAS v1
Set type: genes mapped to variants associated with a trait
Resource: https://www.ukbiobank.ac.uk/tag/gwas/

Genes (91):
CPNE7, USP49, GSTP1, CLDN23, RAB5IF, TYR, LRRIQ3, BPIFA2, H1-5, SLC45A2, MED20, WDPCP, CNBD2, RNF166, SFTA2, GRB10, LRP1B, IRF4, JAZF1, VARS1, RMDN2, TNKS, FLG, ZNF322, CHORDC1,
TUBB3, MDGA1, UVSSA, COMMD7, OR12D3, HAL, NPY2R, DEFB135, TRIM49, NCOA6, PCDH17, HLA-DQB1, H2BC11, MUCL3, PDE4B, CAMKMT, RAI1, TRPS1, SOX6, SPON2, MROH8, MEF2C, ATP11A, NEGR1, LURAP1L,
UQCC1, ERCC4, MRTFB, MFHAS1, H2BC5, SRPK2, SEMA6D, SMCHD1, SCAND3, ASIP, MMS22L, TRIM27, ZFPM1, HERC2, PRKCE, RAB11FIP2, PPARGC1B, TRPM1, COX4I2, ARID1B, AHR, CADM2, FAIM, WNK1, TPCN2,
TPRG1, MYO18A, BNC2, PXMP4, ACSF3, XKR6, RPP21, ZNF184, ANKRD11, LEKR1, POM121L2, PRDM7, PIEZO1, MSRA, KIAA0930, GRM5
